microRNA set: astrocyte fate commitment (GO:0060018)
Species: Rattus norvegicus
Database: miEAA, GO Annotations indirect mature

microRNAs (1):
rno-miR-101a-3p
